Organism: Homo sapiens
Source: Enrichr library Rummagene kinases
Set type: gene sets mined from supplementary tables of open-access papers
Resource: https://rummagene.com/

Genes (15):
- DLG2 (discs large MAGUK scaffold protein 2)
- COPA (coat protein complex I subunit alpha)
- MT-ND4 (mitochondrially encoded NADH dehydrogenase 4)
- ABCB11 (ATP binding cassette subfamily B member 11)
- NPM1 (nucleophosmin 1)
- DNMT3A (DNA methyltransferase 3 alpha)
- FLT3 (fms related receptor tyrosine kinase 3)
- TMEM129 (transmembrane protein 129, E3 ubiquitin ligase)
- TIAM1 (TIAM Rac1 associated GEF 1)
- PDP1 (pyruvate dehydrogenase phosphatase catalytic subunit 1)
- SMC3 (structural maintenance of chromosomes 3)
- HAL (histidine ammonia-lyase)
- PPP4C (protein phosphatase 4 catalytic subunit)
- TOX (thymocyte selection associated high mobility group box)
- CHRNA6 (cholinergic receptor nicotinic alpha 6 subunit)

Gene list: PMC9389773-12943 2022 1635 MOESM3 ESM.xlsx-s292 FLT3-ITD-Unnamed 6 FLT3
Study: PMC9389773
